nonphotosensitive trichothiodystrophy 9
Homo sapiens, Rat Genome Database disease ontology annotations

A nonphotosensitive trichothiodystrophy that is characterized by brittle hair and nails and scaly skin, accompanied by failure to thrive, microcephaly, and neuromotor developmental delay that has material basis in homozygous mutation in the MARS1 gene on chromosome 12q13.

Identifier: DOID:0061024
Synonyms: TTD9
Parent terms: is a autosomal recessive disease; is a nonphotosensitive trichothiodystrophy
Evidence codes: IAGP association of genotype and phenotype

Genes annotated directly (1):
- MARS1 (methionyl-tRNA synthetase 1): IAGP from ClinVar; IAGP from OMIM; IAGP from ClinVar PMID:25741868; 1 more
